Mouse Motor Cortex-cluster-Vip+ Htr1f+ GABAergic Neuron 1
Mus musculus, Enrichr library Azimuth 2023

Set type: marker genes of a cell type
Resource: https://azimuth.hubmapconsortium.org/

Genes (9):
Adarb2, Cacna1a, Htr1f, Limch1, Mlip, Npy, Sntg1, Vip, Vwc2l
